microRNA set: motor neuron axon guidance (GO:0008045)
Species: Rattus norvegicus
Database: miEAA, GO Annotations indirect mature

microRNAs (2):
- rno-miR-93-5p
- rno-miR-124-3p
